# post-embryonic animal organ development (GO:0048569)

Organism: Rattus norvegicus
Source: miEAA, GO Annotations indirect mature

microRNAs (1):
rno-miR-378a-3p
